Organism: Danio rerio
Source: Alliance of Genome Resources disease annotations
Evidence codes: IEA electronic annotation

Associated genes (3):
- lta (lymphotoxin alpha (TNF superfamily, member 1)): implicated via orthology, IEA based on LTA (Hsa)
- tnfa (tumor necrosis factor a (TNF superfamily, member 2)): implicated via orthology, IEA based on LTA (Hsa), TNF (Hsa)
- tnfb (tumor necrosis factor b (TNF superfamily, member 2)): implicated via orthology, IEA based on LTA (Hsa), TNF (Hsa)

Disease: pustulosis of palm and sole
Identifier: DOID:4398
Synonyms: acropustulosis; palmoplantar pustulosis; pustular psoriasis of the palms and/or soles
Parent terms: is a dermatitis; is a psoriasis
